Organism: Sus scrofa
Source: Gene Ontology annotations
Aspect: molecular function
Evidence codes: IBA biological aspect of ancestor; IEA electronic annotation; ISS sequence or structural similarity

Genes annotated directly (4):
- A0A8W4FJQ9: enables, IEA; IBA
- CLIC1 (chloride intracellular channel 1): enables, IEA; ISS
- GSTO1 (glutathione S-transferase omega 1): enables, IEA; ISS; IBA
- GSTO2 (glutathione S-transferase omega 2): enables, IEA; IBA

GO term: glutathione dehydrogenase (ascorbate) activity
Catalysis of the reaction: dehydroascorbate + 2 glutathione = L-ascorbate + glutathione disulfide.
Identifier: GO:0045174
Synonyms: dehydroascorbate reductase activity
Parent terms: is a glutathione disulfide oxidoreductase activity; is a antioxidant activity; is a oxidoreductase activity, acting on a sulfur group of donors, quinone or similar compound as acceptor
